GO0005783 endoplasmic reticulum
Mus musculus, miEAA, miRWalk GO mature

microRNAs (67):
- mmu-let-7b-5p
- mmu-mir-100
- mmu-miR-101a-3p
- mmu-miR-103-3p
- mmu-miR-107-3p
- mmu-miR-122-5p
- mmu-miR-124-3p
- mmu-miR-125b-5p
- mmu-miR-127-5p
- mmu-mir-132
- mmu-miR-132-3p
- mmu-miR-133a-3p
- mmu-miR-136-5p
- mmu-miR-140-5p
- mmu-miR-143-3p
- mmu-miR-145a-5p
- mmu-miR-149-5p
- mmu-miR-155-5p
- mmu-miR-15a-5p
- mmu-miR-16-5p
- mmu-miR-17-5p
- mmu-miR-181a-1-3p
- mmu-miR-181a-5p
- mmu-miR-181b-5p
- mmu-miR-190a-5p
- mmu-miR-195a-5p
- mmu-miR-199a-3p
- mmu-miR-19b-3p
- mmu-miR-1a-3p
- mmu-miR-205-5p
- mmu-miR-206-3p
- mmu-miR-210-3p
- mmu-miR-212-3p
- mmu-miR-219a-5p
- mmu-miR-22-3p
- mmu-miR-223-3p
- mmu-miR-24-3p
- mmu-miR-25-3p
- mmu-miR-26a-5p
- mmu-miR-296-5p
- mmu-miR-297a-5p
- mmu-miR-298-5p
- mmu-miR-29a-3p
- mmu-miR-29b-3p
- mmu-miR-29c-3p
- mmu-miR-301b-3p
- mmu-miR-30a-5p
- mmu-miR-30e-5p
- mmu-miR-324-3p
- mmu-miR-328-3p
- mmu-miR-340-5p
- mmu-miR-34a-5p
- mmu-miR-34b-5p
- mmu-miR-34c-5p
- mmu-miR-362-5p
- mmu-miR-411-3p
- mmu-miR-425-5p
- mmu-miR-449a-5p
- mmu-miR-451a
- mmu-miR-470-5p
- mmu-miR-497a-5p
- mmu-miR-503-5p
- mmu-miR-541-5p
- mmu-miR-758-3p
- mmu-miR-7b-5p
- mmu-miR-9-5p
- mmu-miR-96-5p
